Organism: Homo sapiens
Source: Biocyc, Enrichment Map gene sets

Genes (10):
ADSL ADSS1 ADSS2 AK1 AK2 AK3 AK4 AK5 AK7 AK8

Pathway: adenosine ribonucleotides de novo biosynthesis
Identifier: PWY-7219
